Compound: NMDA
Organism: Homo sapiens
Source: Probes & Drugs

Targets (15):
- ALDH1A1 (aldehyde dehydrogenase 1 family member A1): biochemical pActivity 4.4
- CHRM1 (cholinergic receptor muscarinic 1): biochemical pActivity 7.85
- CYP1A2 (cytochrome P450 family 1 subfamily A member 2): biochemical pActivity 4.4
- FFP: biochemical pActivity 4.12
- GRIN1 (glutamate ionotropic receptor NMDA type subunit 1): biochemical pActivity 5.21
- GRIN2A (glutamate ionotropic receptor NMDA type subunit 2A): biochemical pActivity 5.21
- GRIN2B (glutamate ionotropic receptor NMDA type subunit 2B): biochemical pActivity 5.21
- GRIN2C (glutamate ionotropic receptor NMDA type subunit 2C): biochemical pActivity 5.21
- GRIN2D (glutamate ionotropic receptor NMDA type subunit 2D): biochemical pActivity 5.21
- GRIN3A (glutamate ionotropic receptor NMDA type subunit 3A): biochemical pActivity 5.21
- GRIN3B (glutamate ionotropic receptor NMDA type subunit 3B): biochemical pActivity 5.21
- HPN (hepsin): biochemical pActivity 6.12
- HSD17B10 (hydroxysteroid 17-beta dehydrogenase 10): biochemical pActivity 4.6
- KDM4E (lysine demethylase 4E): biochemical pActivity 4.6
- TSHR (thyroid stimulating hormone receptor): biochemical pActivity 6.1
